Organism: Homo sapiens
Source: miEAA, miRTarBase mature

microRNAs (1):
- hsa-miR-769-5p

microRNA set: H2AFY2
